microRNA set: FOLR2
Species: Homo sapiens
Database: miEAA, miRTarBase mature

microRNAs (2):
- hsa-miR-335-5p
- hsa-miR-26b-5p
